Pathway: angiotensin II signaling pathway via AT2 receptor
Species: Homo sapiens
Database: Rat Genome Database Pathway Ontology annotations
Description: Angiotensin II signaling through the angiotensin type 2 receptor (AT2) is less well understood and rather controversial. It appears to counteract AT1 receptor function and promote apoptosis. Alternatively, it may complement the effects of AT1 receptor with deleterious consequences in cardiac pathologies. AT2 receptor appears to function in a G-protein dependent as well as independent manner.
Identifier: PW:0000528
Parent terms: is a angiotensin II signaling pathway
Evidence codes: ISO sequence orthology; TAS traceable author statement

Genes annotated directly (12):
- AGT (angiotensinogen): TAS PMID:16286564; TAS PMID:16286568; TAS PMID:22949090
- AGTR2 (angiotensin II receptor type 2): TAS PMID:10977869; TAS PMID:22949090
- CNKSR1 (connector enhancer of kinase suppressor of Ras 1): TAS PMID:20889352
- DUSP1 (dual specificity phosphatase 1): ISO PMID:18804122
- ERBB3 (erb-b2 receptor tyrosine kinase 3): TAS PMID:20889352
- GNAI2 (G protein subunit alpha i2): TAS PMID:22949090
- GNAI3 (G protein subunit alpha i3): TAS PMID:22949090
- MTUS1 (microtubule associated scaffold protein 1): TAS PMID:20889352
- PTPN6 (protein tyrosine phosphatase non-receptor type 6): ISO PMID:18804122
- SLC9A6 (solute carrier family 9 member A6): TAS PMID:20889352
- TIMP3 (TIMP metallopeptidase inhibitor 3): TAS PMID:20889352
- ZBTB16 (zinc finger and BTB domain containing 16): TAS PMID:20889352
